Organism: Mus musculus
Source: miEAA, miRTarBase mature

microRNAs (11):
mmu-miR-130a-3p, mmu-miR-130b-3p, mmu-miR-186-5p, mmu-miR-26a-5p, mmu-miR-301a-3p, mmu-miR-301b-3p, mmu-miR-3103-3p, mmu-miR-344d-3p, mmu-miR-344e-3p, mmu-miR-410-3p, mmu-miR-721

microRNA set: Acbd5
